hsa03320 PPAR signaling pathway
Homo sapiens, miEAA, miRWalk Pathways mature

microRNAs (80):
hsa-miR-17-5p, hsa-miR-324-3p, hsa-miR-1229-3p, hsa-miR-542-3p, hsa-miR-10a-5p, hsa-let-7b-5p, hsa-miR-877-3p, hsa-miR-370-3p, hsa-miR-27b-3p, hsa-miR-124-3p, hsa-miR-378a-3p, hsa-miR-16-5p, hsa-miR-422a, hsa-miR-26b-5p, hsa-miR-20b-5p, hsa-miR-613, hsa-miR-369-5p, hsa-miR-346, hsa-miR-22-3p, hsa-miR-484, hsa-miR-149-5p, hsa-miR-23a-3p, hsa-miR-130b-3p, hsa-miR-181a-5p, hsa-miR-145-5p,
hsa-miR-155-5p, hsa-miR-34a-5p, hsa-miR-340-5p, hsa-miR-185-5p, hsa-miR-215-5p, hsa-miR-744-5p, hsa-miR-296-3p, hsa-miR-1260b, hsa-let-7e-5p, hsa-miR-140-3p, hsa-miR-769-3p, hsa-miR-30d-5p, hsa-miR-769-5p, hsa-miR-1226-3p, hsa-miR-192-5p, hsa-miR-331-3p, hsa-miR-24-3p, hsa-miR-1-3p, hsa-miR-30c-5p, hsa-miR-222-3p, hsa-miR-328-3p, hsa-miR-500a-3p, hsa-miR-125a-5p, hsa-miR-128-3p, hsa-miR-221-3p,
hsa-miR-191-5p, hsa-miR-10b-5p, hsa-miR-148b-3p, hsa-miR-519d-3p, hsa-miR-423-3p, hsa-miR-93-3p, hsa-miR-122-5p, hsa-miR-320a-3p, hsa-miR-455-3p, hsa-miR-30a-5p, hsa-miR-141-3p, hsa-miR-138-5p, hsa-miR-18a-3p, hsa-miR-92a-3p, hsa-miR-335-5p, hsa-miR-375-3p, hsa-miR-615-3p, hsa-miR-423-5p, hsa-miR-98-5p, hsa-miR-18a-5p, hsa-miR-132-3p, hsa-miR-100-5p, hsa-miR-197-3p, hsa-miR-29a-3p, hsa-miR-324-5p,
hsa-miR-92b-5p, hsa-miR-21-5p, hsa-miR-625-5p, hsa-miR-877-5p, hsa-miR-130a-3p
